spinal muscular atrophy with lower extremity predominant 1
Rattus norvegicus, Rat Genome Database disease ontology annotations

A spinal muscular atrophy with lower extremity predominance that has material basis in heterozygous mutation in the DYNC1H1 gene on chromosome 14q32.

Identifier: DOID:0070351
Synonyms: Kugelberg-Welander syndrome, autosomal dominant; lower extremity-predominant spinal muscular atrophy 1, autosomal dominant; proximal juvenile spinal muscular atrophy, autosomal dominant; SMA-LED; SMALED1; Spinal Muscular Atrophy, Childhood, Proximal, Autosomal Dominant
Parent terms: is a spinal muscular atrophy with lower extremity predominant
Evidence codes: ISO sequence orthology

Genes annotated directly (1):
- Dync1h1 (dynein cytoplasmic 1 heavy chain 1): ISO from OMIM; ISO from ClinVar PMID:10862709
